Organism: Homo sapiens
Source: GenCC gene-disease validity submissions

Genes (1):
- MCEE (methylmalonyl-CoA epimerase): definitive (autosomal recessive, ClinGen) PMID:13934211 PMID:16697227; strong (autosomal recessive, Labcorp Genetics (formerly Invitae)) PMID:1667227 PMID:16697227; definitive (autosomal recessive, G2P) PMID:16752391; strong (autosomal recessive, PanelApp Australia) PMID:16752391 PMID:27604308

Disease: methylmalonic acidemia due to methylmalonyl-CoA epimerase deficiency
Identifier: MONDO:0009615
